carboxylic ester hydrolase activity
Sus scrofa, Gene Ontology annotations

Catalysis of the hydrolysis of a carboxylic ester bond.

Identifier: GO:0052689
Parent terms: is a hydrolase activity, acting on ester bonds
Child terms with annotated genes: aminoacyl-tRNA deacylase activity (13); 1-alkyl-2-acetylglycerophosphocholine esterase activity (7); peptidyl-tRNA hydrolase activity (5); arylesterase activity (5); cholinesterase activity (2); gluconolactonase activity (1); A2-type glycerophospholipase activity (32); sterol ester esterase activity (5); triacylglycerol lipase activity (19); 6-phosphogluconolactonase activity (2); short-chain carboxylesterase activity (7); lactonohydrolase activity (3); monoacylglycerol lipase activity (13); acetylalkylglycerol acetylhydrolase activity (2); alpha-amino-acid esterase activity (1); galactolipase activity (1); retinyl-palmitate esterase activity (6); acyloxyacyl hydrolase activity (1); protein methylesterase activity (1); all-trans-retinyl-ester hydrolase, 11-cis retinol forming activity (1); O-acetyl-ADP-ribose deacetylase activity (2); diphthine methylesterase activity (1); heparan sulfate N-deacetylase activity (2); mycophenolic acid acyl-glucuronide esterase activity (1); carboxylesterase activity (9); FAHFA hydrolase activity (2); A1-type glycerophospholipase activity (31); palmitoleyl hydrolase activity (1)
Aspect: molecular function
Evidence codes: IBA biological aspect of ancestor; IEA electronic annotation

Genes annotated directly (3):
- ABHD11 (abhydrolase domain containing 11): enables, IBA
- ABHD5 (abhydrolase domain containing 5, lysophosphatidic acid acyltransferase): enables, IBA
- ABHD8 (abhydrolase domain containing 8): enables, IBA

Genes annotated directly: enables, IEA (20):
- PNLIPRP1 (pancreatic lipase related protein 1)
- PLA2G4E (phospholipase A2 group IVE)
- AADACL3 (arylacetamide deacetylase like 3)
- LIPI (lipase I)
- PLA1A (phospholipase A1 member A)
- PAFAH1B2 (platelet activating factor acetylhydrolase 1b catalytic subunit 2)
- PLA2G4B (phospholipase A2 group IVB)
- LPL (lipoprotein lipase)
- LIPG (lipase G, endothelial type)
- LIPH (lipase H)
- NCEH1 (neutral cholesterol ester hydrolase 1)
- PNLIP (pancreatic lipase)
- PNLIPRP3 (pancreatic lipase related protein 3)
- LOC100623616 (arylacetamide deacetylase)
- PLA2G4D (phospholipase A2 group IVD)
- PNLIPRP2 (pancreatic lipase related protein 2)
- LIPC (lipase C, hepatic type)
- PLA2G4F (phospholipase A2 group IVF)
- PLA2G4A (phospholipase A2 group IVA)
- PAFAH1B3 (platelet activating factor acetylhydrolase 1b catalytic subunit 3)

Further genes annotated to more specific terms (105):
PLA2G2D DAGLB SIAE LCAT OC90 PNPLA8 PLAAT3 PLA2G3 LIPA PROCA1 ACHE GDPD1 PLA2G12B VARS1 PLA2G1B PLA2G7 FAAH PNPLA3 LOC100736962 LIPM ALDH2 NDST2 IARS2 ABHD16B IAH1
PLB1 PON1 PLA2G5 P04416 CES3 ABHD12 LOC100514282 CA1 PAFAH2 LIPE PLA2G2C PTRH1 DTD2 PON3 ETF1 ABHD6 H6PD ABHD3 PLA2G15 PON2 LYPLA1 AARS1 ABHD15 VARS2 DDHD2
LYPLA2 DTD1 ADTRP BCHE A0A8W4FCC8 PLA2G12A LIPN DPH7 AARS2 GDE1 ABHD12B PGLS PLAAT5 PRDX6 BPHL LARS1 IARS1 PNPLA7 APMAP MATCAP2 ABHD16A LARS2 RGN PLA2G10 PNPLA4
MRPL58 CES5A A0A5G2R3N8 ENPP2 PLA2G2E NDST3 TNFAIP6 PTRH2 PPME1 GDPD3 CES1 RPE65 DAGLA PNPLA2 PLAAT1 CEL NOTUM ADPRS LDAH TARS2 PLA2G2F PLA2G2A AARSD1 ABHD1 ABHD10
MGLL PNPLA6 OARD1 ABHD2 PLA2G6
